Organism: Mus musculus
Source: Mouse Genome Informatics, Mammalian Phenotype annotations of single-gene genotypes

Genes whose perturbation gives this phenotype (18):
- Igsf3 (immunoglobulin superfamily, member 3): Igsf3<em1Laap>/Igsf3<em1Laap> PMID:37821496
- Ascl1 (achaete-scute family bHLH transcription factor 1): Ascl1<tm1And>/Ascl1<tm1And> PMID:8221886
- Shh (sonic hedgehog signaling molecule): Shh<tm1Amc>/Shh<tm1Amc> PMID:10821773
- Artn (artemin): Artn<tm1Jmi>/Artn<tm1Jmi> PMID:12160745
- Zic2 (zinc finger protein of the cerebellum 2): Zic2<m1Nisw>/Zic2<m1Nisw> PMID:23413832
- Gdnf (glial cell line derived neurotrophic factor): Gdnf<tm1Rosl>/Gdnf<+> PMID:12668632
- Slc6a4 (solute carrier family 6 (neurotransmitter transporter, serotonin), member 4): Slc6a4<tm1Kpl>/Slc6a4<tm1Kpl> PMID:27111230; Slc6a4<tm2.1Rbl>/Slc6a4<tm2.1Rbl> PMID:27111230
- Nrtn (neurturin): Nrtn<tm1Jmi>/Nrtn<tm1Jmi> PMID:10069332
- Tlx2 (T cell leukemia, homeobox 2): Tlx2<tm1Sjk>/Tlx2<tm1Sjk> PMID:9176491
- Ednrb (endothelin receptor type B): Ednrb<tm2(rtTA)Tilg>/Ednrb<tm3(tetO)Tilg> PMID:10591209; Ednrb<tm1(tTA)Tilg>/Ednrb<tm3(tetO)Tilg> PMID:10591209
- Hlx (H2.0-like homeobox): Hlx<tm1Rph>/Hlx<tm1Rph> PMID:16854219
- Lmna (lamin A): Lmna<tm11Lgf>/Lmna<+> PMID:25652409
- Ret (ret proto-oncogene): Ret<tm1Cos>/Ret<+> PMID:12668632; Ret<tm1Cti>/Ret<+> PMID:16565500; Ret<tm13.1Jmi>/Ret<tm13.1Jmi> PMID:17065462; 1 more
- Sox10 (SRY (sex determining region Y)-box 10): Sox10<tm3(Sox8)Weg>/Sox10<tm3(Sox8)Weg> PMID:16790476; Sox10<tm5Weg>/Sox10<tm5Weg> PMID:17699610; Sox10<tm4Weg>/Sox10<tm4Weg> PMID:17699610; 1 more
- Gfra1 (glial cell line derived neurotrophic factor family receptor alpha 1): Gfra1<tm1Jmi>/Gfra1<+> PMID:12668632; Gfra1<tm1Rosl>/Gfra1<tm1Rosl> PMID:9697851
- Kif26a (kinesin family member 26A): Kif26a<tm1.1Noh>/Kif26a<tm1.1Noh> PMID:19914172
- Cdnf (cerebral dopamine neurotrophic factor): Cdnf<tm1.1Uhb>/Cdnf<tm1.1Uhb> PMID:31783118
- Spry2 (sprouty RTK signaling antagonist 2): Spry2<tm1Ayos>/Spry2<tm1Ayos> PMID:15937482

Further genes annotated to more specific terms (4):
- Ece1 (endothelin converting enzyme 1)
- Edn3 (endothelin 3)
- Sall4 (spalt like transcription factor 4)
- Ihh (Indian hedgehog)

Phenotype: abnormal enteric neuron morphology
any structural anomaly of the neurons that innervate the esophagus, stomach, small and large bowel
Identifier: MP:0001046
Parent terms: is a abnormal enteric nervous system morphology; is a abnormal neuron morphology
Child terms with annotated genes: abnormal enteric cholinergic neuron morphology (1); absent enteric neurons (9)
